Organism: Escherichia coli K-12 MG1655
Source: iModulonDB, dataset precise1k
Method: independent component analysis of an RNA expression compendium
Expression variance explained: 0.07%

Member genes:
- ydhW (b1672): protein YdhW
- ydhV (b1673): putative oxidoreductase [Energy production and conversion]
- ydhY (b1674): putative 4Fe-4S ferredoxin-type protein [Energy production and conversion]
- feoA (b3408): ferrous iron transport protein A [Inorganic ion transport and metabolism]
- ynfO (b4533): Qin prophage; protein YnfO [Function unknown]

iModulon: Oxidoreductase iModulon
Function: Putative oxidoreductase components
Category: Uncharacterized
